Organism: Homo sapiens
Source: ChEA3 tissue library, lung
Content: genes co-expressed with the factor in samples of this tissue

Co-expressed genes (300):
LDHAL6CP, CT476828.21, CT476828.5, RP1-76C18.1, GADL1, GLIPR1L2, DUX4L19, AL023806.1, RDH16, HTN1, RP11-153M7.3, RP11-402K9.1, UNC80, POTEC, OR4A14P, GSG1, LRRTM4, FOXD4L5, EYS, L2HGDH, UTS2B, AC008072.1, EPPIN, REXO1L1P, EFCAB3,
SLC22A25, RP11-10O17.1, MGAT4C, RP11-74M13.4, PCDHA4, TMEM182, MED9, DPY19L2P2, CECR7, CES3, PGM5P2, AP002962.1, RP11-308D16.2, ZNF670-ZNF695, ZNF519, IGFL4, CDC27P1, ZSCAN30, REDIC1, MYLK3, ACSM2A, KLHL33, CT476828.20, GNRHR2, C4BPB,
CCDC169, ZC3H11D, HTRA4, HTN3, CCDC122, CYB5R4, SPP2, LINC02898, RP11-536C10.3, CCDC125, RP11-526A4.1, MYORG, ASB3, SHC4, HERC2P5, HERC2P8, STK33, APOL4, ZNF471, RP11-432M8.5, DUX4L26, C4orf36, ANKRD20A3P, GOLGA8F, KCNB1,
PACRGL, NXNL2, TBC1D32, CYB5R5, ALG11, TMEM212, XKR9, ACOT11, MTRFR, DYNAP, CYSLTR1, WTIP, FAM135B, CFAP69, ANKRD20A8P, SKINT1L, SLC22A8, MROH7, AC008565.1, UGT8, RPL3L, GYG2P1, RP11-192H23.4, INO80C, SLCO1A2,
PARP15, FAM47E, TBC1D29P, BBS5, TECRL, FAM90A24, RASEF, TCTN1, CHP2, PATE4, ATP10B, RP11-47I22.4, CYP46A1, ADAMTSL3, LRTM3, SULT1B1, SRD5A1, ROCK1P1, RGMA, BLOC1S6, MCF2L2, RP11-307A17.2, FAM228B, TBC1D8B, GOLGA6A,
TMEM45A, CAPS2, ERVW-1, CRYBB2P1, TEX9, FGF13, KIAA1328, ABCC9, RP5-1000K24.2, AC009299.4, RP1L1, RGSL1, SPINK9, KPNA5, MAB21L3, USP17L11, ORC4, GTF2IP13, HHLA1, RP5-1063M23.3, OR11A1, EFCAB6, CDC27P3, MIPOL1, ZKSCAN3,
ABCC12, MTCO1P1, C15orf40, DNAH8, SLC38A9, STARD8, SPTLC3, OPHN1, TCAF2, FAM221A, RP11-749H20.3, ADH4, METTL21A, COL28A1, CLN5, USP6, PCSK5, AC105342.1, STK3, ABCA9, FAM241A, USH2A, ZNF788P, RP11-203I2.2, CFAP54,
RPS6KA5, FBXO15, OPRM1, SCART1, NIBAN3, FSIP2, CCDC148, NEGR1, CCDC30, ZNF493, CYP3A5, AKR1B15, CCDC90B, ABHD12B, TOGARAM2, GALR1, USP33, GABRG3, SCD5, FTO, TCP10L3, ANKRD30BP2, TPH2, PDZD9, WDPCP,
LPA, CACNB4, FAM90A12, B4GALNT2, HERC2P4, OR7E94P, RP11-9J18.1, SULT1C5P, ATP9B, ZNF562, HLA-L, SLC35E3, ODF2L, DNTTIP2, CYP2E1, PGBD2, KIR3DX1, KIAA2012, SHISA9, ACSM2B, LCLAT1, CFAP92, NEDD4, NWD2, RP11-56P9.10,
INTU, FRK, KCNV1, RP11-726G1.1, USP17L2, PKD1L1, AC008132.13, XKR4, GRIN2B, GRAMD4P7, NME7, HELB, ZNF445, MORC4, KCNE4, DUX4L25, TTC7B, RILPL2, SLC9A4, PPIP5K2, DELEC1, FERRY3, ZNF37BP, TSSC2, TTC34,
FAM153B, SLC14A2, FAM120C, SERPINA10, ZNF429, SLC37A2, ASB4, ZNF480, RP11-574M7.1, ANKLE1, DNM1P46, ASPA, C2CD3, EPS15P1, CPN2, UGGT2, SLC5A12, NOS2P3, SPATA6L, ZNF780A, PEAK1, ANKRD20A19P, DUX4L18, PDE6A, AC073333.1,
MTARC1, CCDC144A, SLC22A20P, SYCP1, ZNF793, NQO2, RAB6C-AS1, GOLGA8K, KATNAL2, CA5A, GSTM2, CDH8, GOLGA8J, NOPCHAP1, DLGAP2, DNM1P51, C12orf60, TPTE2P2, SLC2A5, LINC00680, ASTN2, RPAP2, TBC1D3P5, KCNJ6, SCRN3

Transcription factor: ZNF705G (zinc finger protein 705G)
